PMC5884424-NIHMS74384-supplement-Supplementary Table 7.Xlsx-Deg LMPP Vs CMP up-Unnamed 0
Homo sapiens, Enrichr library Rummagene signatures

Study: PMC5884424
Set type: gene sets mined from supplementary tables of open-access papers
Resource: https://rummagene.com/

Labelled up (126):
MSR1, RAB11FIP4, LDB2, SETD7, NOTCH3, DHFR2, ARHGAP25, HLA-DMB, BAALC, VSIR, MZB1, PRSS3, SATB1, SNAI1, WASF2, CLNK, TRPM2, LILRB1, PRSS3P2, ITGAL, LST1, CSGALNACT1, CXCR4, LILRA1, ARAP2,
PANX1, LILRA3, IRF8, CCR7, PRSS2, IL16, SCN3A, RUNX3, UMODL1, JAML, ELAVL4, FAT3, DENND6B, PPP1R18, ADAM19, IQSEC2, ZBTB18, TNFAIP2, SPON1, CYTH4, SEC62, TOX2, RAB31, WHAMM, SYNJ2BP,
JCHAIN, LILRA6, TCF4, ACY3, SDE2, IL7R, ANXA3, LILRA4, KLF6, COBLL1, MEF2C, LILRB2, CD74, ADD1, CNTNAP2, TARBP1, LSAMP, LDLRAD4, LTB, LY86, CD22, ADA, NCALD, LTB4R, DYRK2,
SEPTIN9, DOCK10, ST3GAL5, HLX, ITM2C, PPM1B, CD34, ABCA13, SNX10, RXFP1, LSP1, MMP28, CYTIP, GNG11, LILRA2, PRSS1, ABCA6, RASSF2, SYK, IDS, LILRB5, IGF1R, PIM3, B3GAT2, MPZL2,
SLC2A5, MME, HOPX, SPNS3, PACSIN1, ZFP36L2, PRKCB, SLC8A1, NEGR1, CD99, TRPS1, PANK1, PPP2R3B, CD44, ANKRD44, GLIPR1, CD52, SMAGP, LPIN1, RNF213, DHFR, ADTRP, NHSL2, CD47, GLG1,
IL6R
